Disease: dentin dysplasia
Species: Mus musculus
Database: Rat Genome Database disease ontology annotations
Description: A teeth hard tissue disease characterized by presence of normal enamel but atypical dentin with abnormal pulpal morphology.
Identifier: DOID:701
Synonyms: anomalous dysplasia of dentin; dentinal dysplasia; dentin dysplasias
Parent terms: is a teeth hard tissue disease; is a Tooth Abnormalities
Child terms with annotated genes: dentin dysplasia type IA (1); dentin dysplasia type IB (1); dentin dysplasia type IC (1); dentin dysplasia type II (1)
Evidence codes: IAGP association of genotype and phenotype; IEP expression pattern

Genes annotated directly (2):
- Dspp (dentin sialophosphoprotein): IEP PMID:11116156
- Ssu2 (ssu-2 homolog): IAGP from MouseDO

Further genes annotated to more specific terms (2):
- Smoc2 (SPARC related modular calcium binding 2)
- Vps4b (vacuolar protein sorting 4B)
